Structure: excretory cell
Species: Pristionchus pacificus
Database: WormBase anatomy annotations
Description: H-shaped cell associated with the excretory system, largest cell in C. elegans.
Identifier: WBbt:0005812
Parent terms: is a Cell; part of excretory system
Child terms with annotated genes: excretory canal (1)

Genes expressed here (1):
- Ppa-obi-1: WBPaper00045871

Further genes annotated to more specific terms (1):
- Ppa-hsd-2
